Organism: Schizosaccharomyces pombe
Source: Gene Ontology annotations
Aspect: molecular function
Evidence codes: EXP inferred from experiment; IBA biological aspect of ancestor; IDA direct assay

Genes annotated directly (1):
- sir2: enables, IDA PMID:12867036; EXP PMID:17446861; IDA PMID:23771057; IBA

GO term: histone H4K16 deacetylase activity, NAD-dependent
Catalysis of the reaction: histone H4 N6-acetyl-L-lysine (position 16) + NAD+ + H2O = histone H4 L-lysine (position 16) + 2''-O-acetyl-ADP-D-ribose + nicotinamide. This reaction transfers an acetyl group attached to a lysine residue in H4K16 to NAD, producing nicotinamide.
Identifier: GO:0046970
Synonyms: NAD-dependent histone deacetylase activity (H4-K16 specific); NAD-dependent histone H4-K16 deacetylase activity; NAD-dependent histone H4K16 deacetylase activity
Parent terms: is a histone deacetylase activity, NAD-dependent; is a histone H4K deacetylase activity
